VAMP1 (Homo sapiens): relations recorded in MSigDB transcription factor motif sets

VAMP1 has its expression controlled by CEBPA; ESRRA; MECOM; MYOD1; NHLH1; REPIN1; RORA; RXRA; SP1; UBP1.